Organism: Drosophila melanogaster
Source: Alliance of Genome Resources curated wild-type expression

Genes expressed here (8):
- drd (drop dead): (adult stage, RNA in situ) PMID:12914675
- fs(1)Yb (female sterile (1) Yb): (adult stage, northern) PMID:10101118; (oogenesis, northern) PMID:10101118
- htl (heartless): (adult stage, in situ reporter) PMID:31292144; (adult stage, in situ reporter) PMID:25958090
- Notum (notum): (adult stage, in situ reporter) PMID:24131631
- piwi (P-element induced wimpy testis): (adult stage, RNA in situ) PMID:9851978; (oogenesis, RNA in situ) PMID:9851978
- Porin2 (Porin2): (adult stage, immunohistochemistry) PMID:18686020
- Prip (prip): (adult stage, RNA in situ) PMID:15056610
- Wnt4 (Wnt oncogene analog 4): (pupal stage, immunohistochemistry) PMID:11970894; (adult stage, immunohistochemistry) PMID:11970894

Further genes annotated to more specific terms (11):
- bt (bent)
- cher (cheerio)
- Fak (Focal adhesion kinase)
- Hsp60C (Heat shock protein 60C)
- Ilk (Integrin linked kinase)
- mys (myospheroid)
- sls (sallimus)
- stan (starry night)
- Tbp (TATA binding protein)
- Zasp52 (Z band alternatively spliced PDZ-motif protein 52)
- Zasp66 (Z band alternatively spliced PDZ-motif protein 66)

Structure: ovarian sheath
A tubular structure which surrounds the ovarian basement membrane (tunica propria) around each ovariole (Cummings, 1974). The main part of the sheath is a layer consisting mainly of circular and longitudinal muscle fibers and tracheoles (Cummings, 1974). This is sandwiched between two thin, acellular elastic membranes (Cummings, 1974).
Identifier: FBbt:00004896
Synonyms: epithelial sheath; ovariole sheath
Parent terms: is a gonadal sheath; is a female-specific anatomical entity; part of ovary
Child terms with annotated genes: median layer of ovarian sheath (12)
